Organism: Homo sapiens
Source: miEAA, Cellular miRNAome Highly expressed mature

microRNAs (14):
- hsa-miR-21-5p
- hsa-miR-148a-3p
- hsa-miR-100-5p
- hsa-miR-199a-3p
- hsa-miR-222-3p
- hsa-miR-22-3p
- hsa-miR-10b-5p
- hsa-miR-191-5p
- hsa-miR-140-3p
- hsa-miR-127-3p
- hsa-miR-143-3p
- hsa-let-7a-5p
- hsa-miR-125b-5p
- hsa-miR-27a-3p

microRNA set: Highly expressed in Chondrocyte
